# anaphase-promoting complex (GO:0005680)

Organism: Caenorhabditis elegans
Source: WormEnrichr library GO Cellular Component AutoRIF
Set type: genes linked to the term through PubMed papers that mention both

Genes (57):
mei-1 zen-4 mat-1 mat-3 cyb-1 gfi-3 emb-1 spe-9 efl-1 fzy-1 cyb-3 cul-3 dhc-1 unc-116 apc-1 cyd-1 sas-5 pie-1 rab-6.1 mel-26 rfl-1 mbk-2 cls-2 rab-5 cccp-1
kca-1 egg-3 emb-27 mdf-1 lin-5 fem-3 lid-1 mei-2 klc-1 lig-4 cdk-1 mdf-2 lin-35 bub-1 glr-1 such-1 cdc-26 emb-30 fem-1 ubc-18 dog-1 fzr-1 san-1 nos-2 aspm-1
cav-1 cul-2 sep-1 hecd-1 dyn-1 cdk-4 ify-1
